# endoplasmic reticulum signal sequence receptor activity

Organism: Sus scrofa
Source: Gene Ontology annotations
Aspect: molecular function
Evidence codes: IEA electronic annotation

Binding to an endoplasmic reticulum signal peptide, a short stretch of amino acids found in a protein that acts as a signal to localize the protein to the endoplasmic reticulum.

Genes annotated directly (2):
- SRP14 (signal recognition particle 14): enables, IEA
- SRP68 (signal recognition particle 68): enables, IEA

Identifier: GO:0030942
Synonyms: ER signal peptide binding
Parent terms: is a signal sequence receptor activity
